# HINFP (histone H4 transcription factor) (part 1 of 2)

Organism: Homo sapiens
Source: GTRD 20.06
Method: at least one ChIP-seq meta-cluster of the factor in the promoter, -1000 to +100 bp from the transcription start site

Bound genes (5370):
GTF3C3, ENSG00000232098, ENSG00000226864, PRRT3-AS1, GOLGA3, PTMA, PRKCE, GNL3, BZW2, PSMG3-AS1, TXNL1, ANP32E, MAP4K3-DT, ZNF696, SLC31A1, ATAD5, AC018761.2, ENSG00000184220, CTLA4, MARVELD2, SOX6, WDR45B, DCPH1, HEBP1, ENSG00000166272,
WDR27, GTF3C2-AS2, TUBA1C, ZNF581, FAM43A, CCAR2, PBRM1, SLTM, FAM8A1, RBM48, AC093512.1, MRPL39, ASXL1, MBD3, CALM3, PGAM1, AC009560.1, ENSG00000267751, YJU2B, PTOV1, CCT7, EXT1, PIPOX, CYP27B1, TDP2,
RBM22, CPT1A, RPL13A, MAZ, NR2F1, LONP2, TRAPPC2L, ACADSB, STK32C, THAP6, SPECC1-DT, MYCBP2, PNPLA7, RNF139-DT, TNRC6C, UBTD1, ENSG00000214900, BRSK1, RAB18, WWOX, CEPT1, E2F7, MIR17HG, HOXA13, ENAH,
AP3B1, XRCC2, CDHR3, CAPN1, MIR4664, RALBP1, EMC6, ENSG00000258446, RIOK3, PIP4K2C, TIPARP, OPA3, DUSP1, AXIN2, CDKN2C, SUGT1, MED13L, ENSG00000244879, DHX8, WDR4, WDR81, INTS6, TMEM106C, RETREG2, LATS2,
CEP85, UQCRQ, ULBP2, NPIPB2, MRPL30, WASHC4, PRXL2B, AC084082.1, STK17B, GANC, PRMT5, LOC127814295, HNRNPF, PSMB3, H3-3A, LYPLAL1-DT, TANGO2, CCDC86, VPS37D, UBE2T, ENSG00000272556, NHEJ1, SLC12A6, PITPNM1, VRK2,
DPAGT1, WNT5B, CRYBG3, SNAI1, MEGF6, RPS27, SSC4D, COPS4, STRAP, HDAC1, PKN1, TSPAN4, ZC3H12A, HNRNPA0, USP38, WARS1, PRMT2IP, ENSG00000258465, TMTC4, UBN2, AC007950.2, MTG2, SLC25A45, AGAP3, PCDH1,
UBE2S, PRELID3A, IER3, ENSG00000239969, GEMIN7, DUS4L, NUDT17, ZSCAN25, HYAL3, ARSK, GRAMD1A, ZC3H4, MTERF1, C17orf75, RBM18, EEPD1, MROH8, RPN1, OCEL1, HIPK1, TJP2, DGLUCY, SERTAD3, POLR3E, ENSG00000279742,
ENSG00000257135, MGME1, AC090527.3, ENSG00000272663, RGS10, ZEB1-AS1, NHLRC1, ATP5PD, CRBN, COMMD9, LYL1, NFKBIB, TACO1, AL590787.1, VPS29, TNPO3, LOC124904522, RNU7-30P, CADM1, LEO1, MPHOSPH10P1, FLYWCH1, SCARB2, PATZ1, AC008897.2,
RITA1, PRPF39-DT, AC145285.3, TYMP, GPC1, AL359710.1, YDJC, RPS19, RBM45, KCTD11, UBALD2, PRR5, STARD4, LRRC8B, ATP8B1-AS1, AK4, UBE2Q1, ZNF3, CASP3, NSL1, WSCD1, TULP4, RAB5C, IQCC, ENSG00000159216,
CTNNA1, BOD1L1, CCSAP, ENSG00000215464, ZNF12, TRMT1L, MKRN2, SAMD9L, TCF3, MCRIP2, B4GALT1-AS1, NXF1, H2BC10, FBXO34-AS1, CUL7, CCDC159, PTPN13, LSM5, IFI30, KDM6B, ENSG00000231909, UBE2H, RAF1, ANXA2, ZNF503-AS2,
SPOP, MAD1L1, ENSG00000174840, WASL, MGAT4B, TCERG1, SNRPD1, RIMKLB, CCDC92, MIR7-3, RNY1, NME4, LENG8-AS1, HACL2, RNF216, KCNC3, POLG2, YEATS4, RRP9, STK11, LOC124909376, ZNFX1, YWHAZ, MTUS2, ZNF664,
AC134043.2, BLOC1S6, KLF13, CENPA, APBB2, RPL9, SRD5A3, COL4A2, HEXD, TVP23C-CDRT4, FBXW11, TOLLIP, STMP1, EFNA1, ISCA2, HCFC2, PHYH, MAP2K2, KCNJ11, NPHP3-AS1, EPHX2, DESI1, HIBADH, PHF1, OSBP,
UNKL, ANAPC7, MITD1, ENSG00000215447, ZNF286A, CYP51A1-AS1, ENSG00000229498, TSR3, ENSG00000244541, RCOR3, MRPL4, AC106874.1, H2BC9, SIRAL2, UBQLN1-AS1, AL162311.3, CISD3, NLE1, PADI1, KLHL7, ENSG00000255507, PMS1, TAF6L, GCHFR, SAR1B,
ENSG00000272888, RPL23A, ENSG00000245750, RPUSD4, ENSG00000259522, POLM, CERT1, CD164, MEX3B, CDK6, PRDM10, C5AR1, SIRT1, HEATR5A, BSDC1, NADK2, BET1L, MSH3, STARD3, MON1A, CAPRIN2, ENSG00000204860, DPY30, WDR20, RPS27A,
OIP5, LINC02983, CD63-AS1, NDUFB1, CDC25C, ASAH1, MRPL55, LINC01775, LOC101927687, ZNF446, SRP68, SMIM36, EXOG, GZF1, SCAMP5, GADD45GIP1, MIEF1, GPR176-DT, PSMA5, TESC, IMP3, BPNT2, ZNF292, PHF13, NELFB,
FAM193A, ENSG00000258677, SLC27A2, AHSA2P, ENSG00000220804, ENSG00000251131, ENSG00000258633, UBR1, SMC4, ZNF792, NDUFV2, SLC27A5, ENSG00000276784, PFKM, SEC61B, EPG5, MRPL41, UBQLN1, CDYL-AS1, RNF7, TEX264, BAG5, STIL, RPN2, ANO8,
EPB41L5, CASZ1, FXYD3, ZNF414, CDKL1, TCOF1, PNRC2, CACNB3, SYT8, TBC1D25, POMT1, LINC01132, EED, MYBL1, NRL, CT75, PMAIP1, H4C1, SP3, WBP1, SYNE1, ENSG00000261420, PDE11A, KIF16B, RABL2B,
GNL2, NT5DC2, ENSG00000254363, PPP1CB, OXSM, SFT2D3, MBTPS1, INO80, MARCHF3, LINC02901, SYT7, DCP1A, CAB39, ADAM15, CD164L2, CCDC138, IL34, INTS7, DLAT, EEFSEC, AHCYL1, GRN, RAB6A, ENTR1, KBTBD2,
PDGFB, MRPS11, MIR3663, PSMF1, FRG1, BUD31, GNG5, CPNE2, CEP89, SKIC8, MFAP3, AC005332.1, NFKBIA, KIAA1549, EVI5L, EIF2B4, SLC23A1, REXO5, LOC124902453, WDR36, UTP11, SHOC2, VPS26A, AIG1, CDK12,
FOXD1, MRPS34, UNC5A, BRD3OS, MICA, HIPK2, ADARB1, DAPK3, NDUFS3, DPY19L3-DT, SUGP2, PKN3, NBAS, IFRD1, ENSG00000269303, FAM133B, TMX3, DNAJC5, UBE3D, FAM187A, ITFG1, INTS15, LPCAT4, AC254629.1, TIGD6,
CMBL, NDE1, ENSG00000279539, AL031186.1, LRIG2, ANAPC11, CNIH2, NDUFC1, CAPN2, ZNF280C, HOXA11-AS, C18orf32, NDUFAF6, WDR35-DT, CHCT1, PGS1, C15orf61, DNAAF5, ARMCX5-GPRASP2, ENSG00000224157, RAP2C, ARF4, RFC4, SOX2-OT, ADAM17,
H1-4, HEBP2, STARD3NL, ABCB9, PRSS12, LINC01962, RNF32-DT, TENT4A, MARCHF5, DCLRE1C, RPGRIP1L, CPSF7, CEACAM1, CLDN6, ENSG00000260498, PPOX, MCM4, SLC7A6, LOC124906712, UPP2, ZCCHC2, TMEM106B, RNY4, RMND1, RBBP5,
ENSG00000213594, GRK6, MAP3K12, AC135178.4, NKX2-1, DEF8, IL6ST-DT, IMPA1, TUT1, AL161772.1, CASKIN2, ZNF746, WDR37, EIF3J, RIC8A, ZSWIM7, QDPR, HGH1, PYURF, MBNL1, CHCHD4, MED10, FIBP, KLHL12, TRAFD1,
ENSG00000272146, NEBL, SLC15A4, LOC105371430, MAP3K1, HSPA5-DT, APPBP2, DTWD1, INSIG1-DT, LINS1, GSAP, FAUP4, INTS10, LINC02352, NR1H2, KCTD17, SMAD5, XPO7, GDF9, VMA22, STAT1, LRPPRC, LINC01778, LINC01287, NBN,
AVPI1, PLA2G12A, ASL, PCED1A, ENSG00000250264, PABIR1, TMEM223, CCM2, CCNH, ATP1A1-AS1, CTPS1, MYO19, REXO2, TBC1D22A, NXT1, NOAZFP, TINF2, AC093503.1, CCDC102B, SPRYD7, ZMYM5, AC092119.2, SZRD1, FOXD3, LOC124901582,
BLTP2, NDUFS4, GRAMD1C, C19orf53, LINC01128, ENSG00000258311, DCAF4, ATG4B, PPP6C, CDK18, RAB3IL1, SKAP2, SORBS1, TIE1, RAB11A, ENSG00000267618, LRRC61, ENSG00000244619, ZNF248, GABPB2, P3H4, ITGA5, PNRC1, H1-9P, XTBD1,
TMEM143, IL12A, NAA80, MIR3141, KRTAP5-AS1, FKTN, PPP1R3D, ZFAND1, AC008764.6, AC104662.2, MASTL, HIST1H3B, BTD, KLF4, MIR5188, ATF1, UBE2W, HACL1, MIR4519, EFCAB14, TEAD1, TOMM22, AL359711.2, ENSG00000271855, TUT7,
ATXN7L2, ENSG00000250222, CCDC88A, GTPBP8, LARP6, TANC1, PRCC, ENSG00000267261, COQ8A, RCC1L, NDUFA13, IGF2BP2, KHDRBS1, CCDC107, FOXP2, ATF2, MIR1915HG, TNIP2, MRPS17, H1-10, URB1, MRPS27, ADAMTSL5, LOC100288637, PRPF19,
TULP2, MEGF11, ENSG00000235084, KCNIP3, PLCH1, FYN, NMRK1, LOC124904048, SLC38A7, MIR7-3HG, SNRPA1, ECE2, AP003068.3, MTHFSD, MAPRE1, FSD1L, TFAP4, EMC8, ENSG00000261717, FOS, CRYM, MAPKAPK5, COMMD3, Metazoa_SRP, PPM1F,
WWP1, H4C12, PEMT, IKZF2, ABHD11, GNA13, PRC1, ENSG00000197912, PACRG, CPAP, U2AF2, ATAD2B, LINC02482, FAM219B, MAP4K1, AC011815.1, OSER1-DT, EIF2AK4, DMGDH, CTSL, CSNK1G1, PIK3CB, LOC124900193, LMO4, CEP43,
MCF2L2, NT5DC1, MINDY2, GMDS-DT, ENSG00000223635, KLK1, CHERP, KIF1B, ZNF398, USP24, LRRC56, ANAPC2, COMMD4, ARRDC4, MELTF-AS1, LOC124900339, KANSL3, HERC3, AP001412.1, SLC4A2, NDUFA6, AL360270.3, TEFM, PPP1R26, MRPL11,
ENSG00000269961, WDTC1, TMX2-CTNND1, RIT1, RNF139, PIGN, TRIM26, SNAPC5, ZNF823, RAD21-AS1, PDF, GSTCD, PCYT1A, CCDC59, FTH1, TOP3B, AC133550.3, NEU1, SLC3A2, KRT18, GTF2I, SEMA3C, CTNS, TMEM14A, LYSMD3,
FAM151B-DT, TSPAN14, EIF4A3, CCSER2, H1-0, ENSG00000227671, KIRREL3, HLCS-AS1, RCN2, PPIP5K2, TAF1D, PIK3CA, TMEM67, LSR, REV3L, CALCOCO1, ENSG00000263884, PDLIM7, ARHGEF19, USP28, ATP6V0C, SDAD1P1, TPP1, AC007663.3, HSPA9,
PAK1, IPO5, SNX30, CCNO-DT, USP5, DLGAP1, CBX3, GUCA2A, CREB3L2, ANKRD50, LPIN3, IPO4, LINGO1, TRABD, ENSG00000268643, ENO3, C5orf15, NHS, BSG, FLJ33534, ENSG00000255835, ENSG00000223508, FECH, EMC1-AS1, NSD1,
MRPL53, ENDOV, ACSS2, IVNS1ABP, ENSG00000280331, MYLIP, DPP3, MOGS, TBC1D13, COX5A, STX18-AS1, DDX19B, SPINDOC, ACSL1, PCBP2, OGFOD2, LOC105371712, JPT1, RRM2B, UQCC6, LAMP1, GNB1L, TEX9, RHPN1, PRKD2,
FAM217B, ZNF326, CSTPP1, CNOT4, CYP1B1-AS1, CDC42EP1, SLC9A2, SEC61G-DT, ENSG00000259164, PHTF2, TSG101, GPAM, USF2, PTRH2, RN7SL736P, ETFB, CCT2, ELF3, SACK1B, PSTK, SMAD4, SCYL2, SMPD4BP, FBXL8, TBXAS1,
CSPP1, LAMTOR5-AS1, DNAH6, ALDH18A1, GMDS, ITGA9-AS1, ITPR2, SDHAF2, RAP2B, RASA1, KLF3, PNPLA8, ZFP36, RPS3A, SNORA16A, HEXA, RNF213-AS1, SMIM12, MTERF4, ZNF512, RPL13P5, ATOSB, CRIPT, LRCH3, SNRNP25,
ZSCAN31, CRB2, ENSG00000227803, CLCN3, MTIF2, PMEL, SLC4A5, CSKMT, SEC24C, SVIL, NEDD4, CLINT1, MNX1, PRDM2, PYGO2, FKBP9, TRAPPC1, OSTM1, PRKAG1, KLHDC4, PPAT, PDE8A, MED15, MIR3621, MTR,
VPS8, AL627171.1, DYNC2I1, NIT1, NOC4L, THRAP3, MCIDAS, ENSG00000255234, CCNO, ATF7IP, AC078846.1, MXD1, KXD1, ENSG00000270330, ENSG00000232445, AC084809.1, C3orf70, LSG1, ENSG00000228288, PPRC1, ENSG00000130703, OPRM1, PIP5K1C, ENSG00000228144, LOC100507250,
PSMA7, MTBP, LOC105370921, SF3A3, ARMC6, ENSG00000273249, VEZF1, LINC03100, COG1, AKAP1, FARP1, KAT6A, CHCHD3, ATP5ME, NCBP2, FEM1A, FHIP1B, OIP5-AS1, SIPA1, NDUFA7, LASP1, WWC1, ENSG00000255471, AP003068.1, RNF217-AS1,
NR4A3, ZNF426, AFF1, COX19, EXOSC8, DUS3L, AAMDC, PREPL, ACTR1B, TIMM22, MRPS15, FZD4-DT, ENSG00000228709, ALOX12B, RASAL2, CALU, FZD5, NIP7, MOSPD1, LIN7C, MICAL2, SEMA3B, SLX4IP, GPR161, GPR39,
MEPCE, AC067930.1, PSORS1C1, CD99L2, ENSG00000241146, DBF4, DNMBP, GON7, KATNA1, CRAMP1, SRRM3, TRIB1, AC007881.3, CAMSAP2, MIR3678, RAD51-AS1, PTEN, USP3, TMEM248, TRDMT1, SLCO2B1, AL354707.1, ENSG00000248925, PHF7, SOCS2-AS1,
SEC24B, ZNF594-DT, CYP1B1, ZNF7, DNAJC24, GPR37, FBXO15, HNRNPUL1, ENSG00000259424, ENSG00000188002, LITATS1, ABRAXAS1, FKBP5, TENT5A, SNORD25, PSMB6, AC005696.1, PTPN12, BAIAP2L2, CDC26, NFXL1, HELQ, MALAT1, SCP2, ENSG00000268230,
PIGK, NIT2, LETM1, ENSG00000280440, ENSG00000228274, EIF3L, KLHL18, HTR7P1, VPS13D, DDB2, ZNF584, ZNF148, UBOX5, TUBGCP2, PSMG4, GRPEL2, TLE3, CDK5RAP1, PARP16, PIM3, BCL2L2, POLR3GL, ZIC2, ENSG00000275674, DCAKD,
WASF2, DNAJC8, BCL2L1, CAPN1-AS1, TMX1, ASB8, H3C1, TBC1D5, CENPBD1P, C5orf47, MCM3AP, IL17RA, KIF23-AS1, ZNF181, ENSG00000144455, SSH3, MZT2A, WEE1, ACP1, ACOT13, IKZF4, NUCB1, TUBE1, MDH2, ACAT2,
RHPN1-AS1, CXADR, IFI27L1, LANCL2, PURA, UBR4, ZNF561, CSNK2B, AL691482.3, PGBD4, C14orf119, ZNHIT6, PANK3, SEC24B-AS1, SNX17, EXOSC7, TBC1D30, ZNF710, PATL1-DT, FOSL2, DPF1, PIGC, DGKE, DHRS4, RABEP2,
BPNT1, TUBGCP3, ENSG00000180071, CLN3, SPATS2, CYBA, LSM11, SKIC3, CEBPG, HMGXB3, CAPN8, TAX1BP1-AS1, AP4B1, TMEM161B-DT, MAP3K20, STRIP1, MAD2L1BP, ENSG00000231170, GLRX3, ENSG00000253618, FRAS1, ENSG00000274760, RNF167, ENSG00000273129, CATIP,
SEC61G, MTOR, BANP, RBL2, AC068724.1, MDGA1, EFCAB7, MED9, PPP2R5B, SBNO1, CHTF18, PRORSD1P, ZNF687, SEPTIN8, BTBD6, POC1B-GALNT4, ISY1, TUBG2, ZCCHC7, DYNC1LI2-DT, ERLIN1, PRRC1, STOML2, SP5, N4BP1,
AURKA, MED19, DCTN5, SNRPE, PITHD1, ARHGEF7, WDCP, ENSG00000274322, ENSG00000232788, FBXO28, ARHGAP11B-DT, CYSTM1, RPS13, CCT6P1, CFAP61, C8orf33, PSMD4, PHAF1, RN7SL521P, ENSG00000205622, ATP5MC2, ITGAE, ENSG00000259354, FSCN1, DYNLT2,
MAPK8IP3, ENY2, CAMKK2, MAPKBP1, METAP1, ASCC3, CYP2R1, FYCO1, CRKL, PIM1, ZFAND5, LMNB1-DT, C15orf40, SMAP1, AC073896.4, SMARCC1, ENSG00000272081, ENSG00000276609, PEX10, AC005256.1, ATXN2, FOXK1, QSOX2, IDI1, TKT,
ENSG00000258285, ADH5, BRD8, MFF, PSMB10, GGCX, GNAL, AASDH, PFDN2, SNAP29, IGLV1-40, KLHL28, TBC1D4, PCMT1, MATCAP2, MRPS16, CTDNEP1, HM13, FBXL6, BLOC1S4, DCLRE1B, RAD9B, LRRFIP2, ATG3, C8orf58,
AC008050.1, UBE4B, MIR153-1, SLC44A1, ING3, THEM6, CLRN3, LENG9, TMEM222, CASC11, PAF1, ATP6V0D1-DT, WIPI2, E2F6, CYP20A1, EPS8L3, FAM13B, ZNF583, MFN2, CUL4A, OGG1, SGTB, MOCS2-DT, ACTR3, DCAF17,
ENSG00000228782, RNF166, CFTR, NOC3L, RBKS, SUN2, GOLGA5, MRPL54, ERICH6-AS1, ENSG00000255136, PPIL3, SPATA13, AC004895.1, CAMKMT, STYX, CD24, DEPDC4, KPNB1-DT, DOT1L, IER2, RBMXL1, MOCS2, GPN3, CDC42, TMEM179B,
PLXDC1, JMJD4, PDPR2P, PCCB, SLF1, CNTLN, AP000936.1, AP001160.3, ART5, ENSG00000186301, FBXO36, BOLA1, CLHC1, ENSG00000273961, ARVCF, NAA38, GALNS, SACM1L, C9orf72, PSMC4, KBTBD4, NUP107, ZNF593, AC093620.1, INTS12,
SCARB1, TRMT10A, ZSCAN9, CDC20, SEC23IP, ENSG00000233806, FBH1, GAA, PSPH, ENSG00000249085, PHYKPL, HASPIN, MAGIX, NRBF2, SLC25A40, ENSG00000262001, CTSA, NOLC1, ENSG00000259349, ECI1, COQ9, SELENOI, PRKDC, ENSG00000279886, BRAP,
DNAJC25-GNG10, PSMG3, RUNDC1, H4C4, AGBL5, HTT-AS, GPSM3, RGS5, TRA2B, AL139035.1, COMMD5, KIF17, SERPINE2, ENSG00000233203, NCAPD3, RFK, CDKN2D, GNB1, INPP5K, SLC26A5, TM7SF2, TSN, AC010654.1, POLL, ENSG00000272273,
SLC43A2, CAGE1, PYGB, STT3A, RABEP1, ITGB1BP1, CFAP99, AC022098.4, FBXW7, ENSG00000228015, WDR53, ENSG00000272657, ENSG00000255508, SNORD95, ENSG00000258655, KIZ, TGIF1, LOC105371062, CCDC7, ALG2, AC005342.1, SUPT4H1, ENSG00000260669, ABR, P2RX5,
CMPK1, RASAL2-AS1, XYLB, KDM1A, SMAD3-AS1, CROCCP2, SLC33A1, WNT2B, LRRC49, RAN, MYO10, TAOK2, LINC02614, IARS1, EMG1, HES1, ERCC6L2, PDE7A, AP000692.2, CFAP20, NANOS1, YTHDC1, MDP1, KIF20B, CLCN7,
PPP1R3E, RPS29, KIFC2, DRAP1, ERCC3, METTL25B, SGMS2, LOC124900375, LINC03009, FNTA, CPEB2, ENSG00000272057, TMED9, TRIM46, ZC2HC1C, COPS7B, NFKBID, SNHG17, TPI1P2, YAF2, FLVCR2, APC, NR4A1, SOX12, ZFP62,
AC012313.7, RFX3, BHLHE41, HCG9, ENSG00000260209, KRABD2, NDUFA6-DT, AL162258.2, TIMM13, OTUD6B, DUSP6, ZNF692, SUB1, PRDX6, DLL4, COMTD1, DUSP18, SF3A2, TMEM263-DT, NOS1AP, WDR90, SRRM2, ENSG00000260170, SKIDA1, CTNNB1,
ADAMTS6, TAP1, NAGLU, CNTNAP2, ENSG00000256966, CCND1, FKTN-AS1, PDCD6IP, KIAA1191, AAMP, CLCF1, STAG1-DT, ENSG00000276418, METTL3, LRBA, RPL10A, NAGK, CRNKL1, PIGG, PRIMPOL, DPH1, PMPCA, AL353708.1, MBOAT7, SYN2,
LMTK2, ENSG00000247199, CCDC124, SLC38A4-AS1, CNIH1, GYS1, ELF2, JADE1, LRRC45, NWD1, ENSG00000272086, PGGHG, PRDX1, NME1, FST, PABPN1, TTL, FNIP1, GTF2A1-AS1, ENSG00000159239, HCG18, DTWD2, ZBTB40, SNX18, ABCA3,
AP2M1, MVK, DNM2, SNORD45C, LACTB, OTUD4, AC013394.1, MAP6D1, ZNF180, ENSG00000278952, NIFK-AS1, NUDCD1, STYXL1, ENSG00000267001, ZNF236-DT, LRFN4, ZNRD2, AHCTF1, WDR48, SUZ12, EBF3, CACNB4, ENSG00000256514, ENSG00000224321, LINC01535,
ENSG00000203441, MIR191, MED22, ANGEL2, PPP1R9B, XPOT, IRS2, SLC16A5, OSGEPL1, LIN9, PITPNA, AC011374.1, RPS6KA5, STPG2, WDR26, TRIM41, SRPK1, DDX46, ENSG00000256500, TMEM131, CHD4, BAIAP2L1, AGO3, FBXO4, CEP112,
WASHC2A, SRGAP1, TRNP1, NCLN, CLIC4, MIPEPP3, ANO6, PRDX2, DEPTOR, ENSG00000280734, DCAF12, ENSG00000268364, NT5C, TGFBR3L, LAMTOR5, ENSG00000225727, SCN5A, FIGNL1, TCF7L1, AHI1-DT, TMEM181, TBPL1, AGRN, ENSG00000273004, SMG1P3,
BDNF-AS, DDX23, ENSG00000255292, FBXO21, RNU1-134P, CMAS, DNAJC25, TMEM39A, UQCC1, S100A6, WDR82, AC016738.1, COMMD1, NSUN4, NAE1, ADAR, WDR24, FAF1, NSRP1, FBXW2, MICU1, ZNF10, AC005523.1, STAG3L5P, USP27X,
MIRLET7I, CASP6, GTSE1, HDAC4, TSR2, FOSB, MRTO4, CCDC9B, RAB11FIP3, BCL6, CD8A, CENPT, MRPS24, MORN1, ENSG00000260404, ENSG00000255823, CHMP3, GFOD2, PRKAB2, ENSG00000251537, ERN1, ZDHHC3, AMZ2P1, CHMP7, AC027601.3,
ENSG00000279204, NELFE, DHX58, RBM15B, MON1B, SLC37A4, ZNF654, ENSG00000273341, CEP135, LINC00881, DNAAF19, ENSG00000239985, ADAM22, TBX6, TSC22D2, ENSG00000257512, SHF, AC104123.1, CCZ1P1, DUSP10, ENSG00000233937, CCDC157, SCTR-AS1, PRKCSH, PRKACB,
HILPDA, USP22, HOXB3, ZFYVE27, FMC1-LUC7L2, KDM5B, B3GALNT2, ENSG00000224311, CENPS-CORT, UBC, ABHD5, RELCH, ENSG00000283299, ELMOD3, SLC39A10, AC242426.2, HRAS, HIRA, MED29, ARL6IP1, PRDM10-DT, BHLHE40, NOCT, MRPS6, MIR3646,
WDR55, PRKRIP1, SNHG7, CASC3, MGAT1, SSNA1, ESRP2, RAB27A, NSUN5, TC2N, YARS1, TAB1, ADPRM, COA5, AC009133.4, NUP42, NR3C1, ZBTB41, CDS2, DPY19L3, P4HB, SLC12A7, MSI2, ATP5F1D, OPA1,
ZNF426-DT, H2AC11, BCAR3, LIG1, METTL14-DT, SDHD, SNX8, EMX1, ASCC2, MICB, MARCHF6-DT, SEMA6A, GDF15, ETFDH, AC134682.1, TECPR2, AC016773.1, EML6, DET1, MIR548AU, ENSG00000250508, ARFIP1, NIPSNAP2, ELMO3, POMP,
SYNGR4, WBP2, DHX15, RANBP3, RPGR, ZFAND4, TRPM7, CDKN1A, DNAJC19, UPP1, NIF3L1, BMS1, SMG5, METTL2B, SGSM3, CHP1, ENSG00000227540, CIMIP5, ENSG00000267905, CDYL, BORA, THOC5, LINC01757, CCDC87, ANP32A,
KIAA2013, ENSG00000270982, NFE2L3, SEH1L, MTMR2, HLCS, TPRKB, RRP12, AURKAIP1, NCOA7, ZNF230, ENSG00000256566, ENSG00000230658, BRD9, GTF2IRD1, FKBPL, MDM2, RNU4-2, IL6ST, GMNN, PIAS1, ESR2, ADGRV1, NUP88, SLC28A2-AS1,
DRG2, ENSG00000120709, AP003119.3, RAP2C-AS1, TRIM24, YTHDF2, SLC8B1, TTC19, PTGES3L, ALAD, RRP8, PHF23, SET, KPNA2, THUMPD3, MIR3190, NEURL3, CCDC24, LIAT1, RNF111, CDK8, ENSG00000267475, CEP170B, LMO7, SPTY2D1,
NPHP3-ACAD11, ENSG00000277602, SLC9A3-OT1, OTULINL, LZIC, PCMTD2, MARCHF8, BARHL1, AC022098.2, TNPO1, ENSG00000124224, ENSG00000178882, ADAP2, GOLM2, SPCS1, DPH5-DT, ROR2, CDC25B, UBE2V2, VAMP3, RTN4, AGPS, GTSE1-DT, AL034548.1, UVSSA,
NUF2, RNU2-17P, ENSG00000246560, CYC1, EMC4, TXNDC9, TIMM23, CTBP2, CRLF1, KIF20A, DPH6-DT, JAG1, TSNARE1, AC090826.2, RNVU1-7, ZNF395, ATF3, NFIX, TMEM263, SNX10, LINC03065, IMMP2L, C8orf82, ZC3H3, ENSG00000259899,
AC010504.1, TCEA1, FZR1, PDIA4, AC027644.3, STX2, EIF3D, DYNC1I1, CD72, MEF2C, ANKRD10, NEURL4, MIR615, LOC100128770, ENSG00000246334, COX5B, LSM8, PBX3, ODR4, H2AC20, RIC1, ZNF706, HIPK1-AS1, CAPNS1, DNAH2,
AC010198.1, ZGPAT, NFIA, NANS, ARPC2, NUBPL, LRRC14, AC090607.5, RGS9BP, MIR4766, EP400P1, MFSD1, IRF2BP2, HTT, SLC39A14, EPOR, ITGB4, MRS2, CLK2, LENG1, ILF3, VPS51, UBR7, GPRC5A, AC026691.1,
CNOT2, LOC105372480, RPS27L, SP1, BUB3, ENSG00000226856, CDC42EP4, AC139149.1, CHEK1, STX17, FAAP100, DGKQ, HCN3, CGGBP1, ENSG00000262304, AARS1, COG2, ENSG00000230185, YME1L1, ENSG00000228201, AMBRA1, H3C11, ENSG00000272822, PPP2CA, ZMIZ1-AS1,
SLC39A6, RRP1B, FBXO41, ACTN4, CHDH, CENPU, AMMECR1L, PIGM, PHLDA3, TRCR1, SETD9, PELP1, KCTD6, ENSG00000279114, ST3GAL5, CHMP4B, MRRF, C19orf38, ENSG00000282996, BBIP1, ARHGAP21, SUMF2, FKBP14, DGCR8, ENSG00000279306,
TAP2, RECQL4, MRM3, PI4KA, MCMBP, ANKRD46, LRP3, ENSG00000255104, SNX19, SLC1A5, LSM10, TPD52L2, LOC124900562, AHI1, UBE2E1, SLC25A37, MMADHC, DENND2A, ACBD5, C1orf50, POFUT3, AP005432.2, ZNF549, AC051619.8, TRIP12,
AP001437.1, TXNDC12, CACUL1, AQR, MINDY4, PGF, FAM227B, RBBP6, MED13, POM121, FAM86JP, RNF123, ENSG00000253695, DGCR6L, PNKD, ST20-MTHFS, BCL2L2-PABPN1, SMARCA2, SNHG1, NFX1, B3GALT4, SIK2, ZC3H15, PNRC1-DT, INTS13,
LTBP4, ZNF749, MCCC1, ATOX1, NAPEPLD, RN7SL2, ARFGEF2, TMEM35B, PHC1, RNF130, LOC105371240, MAP3K8, AL356488.2, MKKS, PPP1R13B-DT, LYST, SDCCAG8, SAMD4B, FTX, POLE3, INSR, ENSG00000273345, AC100791.2, TMEM41A, AC092171.4,
C22orf46P, SYNCRIP, FBXL17, TBC1D23, HGSNAT, UBXN2A, EFCAB13, DIABLO, LRR1, POLR3A, AL109614.1, HAGH, ENSG00000250634, MAPK10, RASGRP4, AC103724.3, ABCD3, RBFOX2, ENSG00000226200, GUK1, BIRC3, TPR, MED4, AC068987.2, DCAF15,
IQANK1, ENSG00000203321, CDCA3, TIRAP, DDX54, SMARCA4, USP38-DT, CIAO3, ENSG00000158169, GIT2, KLHL27, ENSG00000225880, MSX2, RAG1, AC008686.1, PARP1, H2BC11, RARS2, DYNC2I2, B3GNT5, PLEKHA8, ZNF609, SYCE2, ELL3, TMEM60,
GFI1, RNVU1-14, TLCD5, PARP3, KGD4, SMG7, PIDD1, LINC00896, DEGS2, AGAP1, MBLAC2, MYCL, PELO, PHPT1, FGF13, TUBGCP5, PRKCZ-DT, EZH1, NSG2, PMM1, FBRS, SAP30L-AS1, TAMM41, DMXL2, MORC2,
FLVCR1-DT, AC083880.1, GDPD1, RABGGTB, ALDOA, TMEM102, ANKRD23, ENSG00000217801, SDCBP2, ZFYVE1, NSMCE3, DHX40, ENSG00000267736, GGNBP2, YBX1, FSTL3, SF3B5, ENSG00000261832, PES1, PPP1R16A, FOXK2, NRG2, CCDC125, SLC25A6, CYB5D1,
ZNF276, TAOK1, MINK1, COX16, RBPJ, BABAM2, PGRMC2, AARS2, DENND2C, CNPPD1, CENPK, ATMIN, ZNF280D, SPNS1, FSIP1, ENSG00000272205, B3GALT9, DNAJC11, SLC67A2, DENND4A, HNF4A, VPS16, LEMD2, PPP1R35, SLC30A5,
COPS5, POMK, CHD1, CUL5, ZDHHC4, TRIB3, RTF2, TFG, ENSG00000272980, AL732292.2, PGBD2, CDC23, RANBP6, LUC7L, WASHC2FP, WDR11, EPCAM, AP000640.1, MRFAP1L2, SNHG21, MTCL1, FBXO38, CCDC12, POR, NCOA4,
THEM4, RNPEPL1, SNORD46, TMEM14B, SYMPK, LINC02762, PIWIL4, ZNF891, MTRF1, SPESP1, MRPS23, MGRN1, LRRC1, CCDC9, MIR4512, SBDS, GLS, CLTCL1, SEMA3G, PLD6, ENSG00000225173, CYB561D2, STEAP2-AS1, ZFP69B, ZFYVE9,
DPH5, ST20, SUGT1-DT, NXNL2, RSPH3, ZNF555, PAFAH1B2, TCF12, NOP14, EPS8L1, ENSG00000272933, TMCC1-DT, PEX3, VPS26C, S100A2, AC103952.1, ZNF703, GCC1, ACSF3, PKIB, CLPX, AC005920.1, UTP25, NPRL3, ZNF580,
PEAK1, TRMU, INPP5F, PDE3B, TNFRSF10B, GIHCG, SPRY1, PCID2, TIGD4, PIK3R1, ENSG00000228393, CLUH, AL023806.1, SPTAN1, ZNF112, KCTD18, COL27A1, SLC4A1AP, TMEM121, FZD4, PFAS, SLC1A4, TBL1XR1, SMNDC1, SOX9-AS1,
IKBKB-DT, PDIA6, ENSG00000247324, EPC2, RUSF1, LINC01342, DYRK3-AS1, IL12A-AS1, ENSG00000277013, ANKS3, PRIM2, SMARCC2, TREX2, AHRR, MYO5C, LAMA3, NFE2L1, RMC1, BNIP1, AL360012.1, UBXN10, STAG1, USP4, LINC00886, SOS1,
DNAJA2, FAM47E, PTGS2, FEN1, SNORA57, SEPTIN11, ANKRD16, ISG20, TYW2, GTF2H3, Z98752.4, GFM2, CRLS1, HMGN1, USP34, MIR3188, GATC, FANCG, RAB12, PCYOX1L, ENSG00000272562, MIR5695, PON2, DBI, CLTB,
MBTD1, ENSG00000167807, PTPRB, NDUFV1-DT, AC092944.1, ENSG00000261002, ENSG00000245552, CCDC90B, GRB2, STK24, COQ10B, ALDH1L2, KAZALD1, MTRR, RPL37, CEP68, OSBPL5, ANXA6, NOSIP, ATP5MF-PTCD1, CTDSP1, POLD3, MIR1302-3, ALDH3B1, PHIP,
RRM2, CLCN6, ENSG00000255145, MZF1, NCOA5, FAN1, MLLT10, CDKAL1, TSSK6, SNORD26, TXN2, SNF8, SPR, SBNO1-AS1, ABCB10, ATP6V1C1, AGL, STEAP1, ZBTB11, LIPT2-AS1, PRMT5-DT, RPL23AP5, MIEF2, LYPLAL1, RHPN2,
ZNF32, ENSG00000272172, BCAS2, ENSG00000255432, ARPC1A, FGF9, HOXB-AS3, VWA8-AS1, TOP1, HECTD1, LOC124901355, ENSG00000229862, TMEM258, ATE1, R3HCC1, CCT4, ENSG00000283321, SQSTM1, IL10RA, ENSG00000259080, SANBR, PSMD1, TTF1, PDCD2, SNRPF-DT,
PPP5C, ENSG00000258186, ENSG00000105793, ENSG00000272677, TST, CORO1C, USP35, CASTOR3P, ENSG00000261804, ENSG00000269978, RPS28, MLXIPL, LMF1, SORD2P, AOPEP, SGMS1, DSTYK, RNFT2, CCDC28B, PRKAG2, STARD9, TCIRG1, H4C8, SLC30A10, HPSE,
HSP90AB1, DLD, NDC80, GNB1-DT, HMGB1, ENSG00000234678, HIRIP3, MAGOHB, PLEKHH3, TRADD, SHBG, RPL23AP82, RAD50, FAM174A-DT, BNIP3, NUP58, LIPT2, GLUD1P3, NPLOC4, PDZD8, MIR933, KLHL25, AC116351.2, FAM131C, DCP1B,
CYFIP2, STXBP5, ZBTB1, ZFR, ATG12, PPP1R21, TM2D3, LINC01664, JPX, LOC124903031, TMEM54, MMAB, MTG1, STX16, USP1, POLK, OGFOD3, SRFBP1, PKN2, ZFTRAF1, RBSN, LINC01126, GTF3C2, NDUFS6, AC027449.1,
KYAT3, RABIF, ENSG00000248275, AFG1L, ZCRB1, PHB2, PTGES3L-AARSD1, SNORA13, FRMPD1, NLRP1, HNRNPD, PPP2R1B, TBC1D14, SNORD42B, VRK1, CEBPA-DT, TMEM167B, B4GALT2, SEPTIN5, SPPL3, ENSG00000257379, KIFAP3, DUS1L, ALDH1A2, CHD1L,
SCAF4, PPP2CB, ZNF833P, SNRPA, SPOPL, DDX41, SNRPD3, BTBD1, UBE2Q2P1, RRAGD, INO80D, CPB2-AS1, ZNF621, EPHA1, DNAJB13, ENSG00000279605, CCDC92B, SMG7-AS1, NGLY1, ZNF490, HDHD5-AS1, ENSG00000111780, PGM1, NTPCR, ID2,
ANO10, TOLLIP-DT, NDUFB7, IFT172, ENOSF1, YWHAQ, MYG1, ZNF212, ERCC1, ENSG00000260000, ARL1, ENSG00000253798, AP001107.5, ZNF579, ABCA15P, ENSG00000214999, ENSG00000267658, IKZF5, GPRC5C, MIR762HG, PTRH1, F12, EXD3, PPP1R14B, ERBB3,
Z95114.4, RCHY1, CDK7, FAM220A, PKIG, WDR54, IFT52, MZT1, ENSG00000282501, BBS9, PLPP5, CENPB, MRPS30, MRPL24, GBA2, SORL1, ENSG00000270177, SMIM26, SKIC2, GALE, KIF23, ACYP2, ODC1, RPL35, DDX19A,
CASP7, RPL27, CNOT11, S100PBP, ENSG00000260806, PAPOLA, METTL9, TBL3, GPSM2, WDPCP, SEC22C, PRR7, AC053503.5, MORF4L1, ENSG00000233639, CEP350, DLL3, MIR378H, USP32, TLE1-DT, AL161756.1, MMP16, C2orf92, MELK, ZNF596,
ENSG00000238132, SLC7A11, GCLC, CITED1, CENPS, SON, CDV3, SRSF4, TRAF3IP2-AS1, ZNF230-DT, PPA1, ZC3H13, PSMA2, MUC13, ENSG00000273270, FTO, LGMN, ORC2, UCK2, DUSP5, BCL3, ENSG00000273179, CALM1, CLDN7, ENSG00000272524,
ENSG00000224647, CDK13, RBM39, INSIG1, ERF, POFUT2, PMS2CL, EGLN2, ENSG00000258101, COTL1, NR3C2, KRTCAP2, NIPBL, ATP10B, MARF1, DCDC1, SLC25A15, MCM8-AS1, ACTN1, GGCT, GPR137, NR0B2, SLC38A10, NORAD, GABPB1,
SNAP23, ENSG00000245281, MGST1, TUT4, GPI, FBXW9, B4GAT1, ENSG00000274430, ASB16-AS1, CCT6B, PCBP1, ALG10, SSR4P1, TTLL12, LRP6, TIMELESS, SLC30A9, CCND3, ACAD10, ENSG00000262302, GFM1, CTR9, TRMT44, TXNL4A, RNVU1-21
